Organism: Homo sapiens
Source: CellMarker 2.0
Tissue: Bone marrow
Condition: Acute Myeloid Leukemia

Marker genes (1):
- CD34 (CD34 molecule): experiment (PMID 31645648)

Cell type: Hematopoietic stem cell, Bone marrow, Acute Myeloid Leukemia
Cell Ontology: CL:0000037
Papers: A six-gene leukemic stem cell score identifies high risk pediatric acute myeloid leukemia. Leukemia 2019 (PMID 31645648)
